Set: sphingolipid catabolic process (GO:0030149)
Species: Caenorhabditis elegans
Database: WormEnrichr library GO Biological Process AutoRIF Predicted zscore
Set type: genes predicted for the term from their co-expression with genes already linked to it

Genes (200):
pat-12, hir-1, camt-1, F14B8.5, pitp-1, ncx-2, bar-1, acs-17, kgb-1, tom-1, T01E8.1, ncs-2, Y43F8C.3, nhl-1, plc-2, fdgt-1, tub-2, ifbp-1, dlk-1, F46G10.2, ZK470.2, abts-3, oac-46, nhr-90, bam-2,
crim-1, lfe-2, zipt-2.1, ccch-1, C26D10.6, T19D12.6, ace-2, vhp-1, nhr-126, unc-49, unk-1, nrfl-1, C25F9.5, T13H5.1, dec-7, nhr-45, R05G6.10, R07E3.1, saeg-1, mdl-1, atgp-1, jph-1, egl-44, nep-21, lin-14,
syx-2, C34F6.10, fshr-1, lim-9, cyp-33C7, wdr-62, gob-1, tmem-24, T19D12.2, egl-15, sma-10, adah-1, unc-82, egl-8, K03A11.5, slo-2, dnbp-1, soc-2, pept-3, K02A6.3, T12A7.2, itx-1, T28D6.4, catp-7, acy-3,
math-3, cpna-1, lin-59, kin-1, plc-1, C27H5.2, pes-7, unc-73, gon-2, ppm-2, ets-4, lpr-2, lev-10, Y34B4A.4, kcc-2, nhx-4, nhr-120, pmp-2, ampd-1, F28C1.3, F35B12.10, tax-6, fbxl-1, lin-18, C44H9.5,
F35C11.4, F21D12.3, nhr-144, gei-1, ifo-1, F32B5.7, T23F2.2, C03A3.2, slo-1, lin-2, aex-3, unc-36, hlb-1, tep-1, B0303.11, cest-26, tps-1, sem-4, sma-9, ipla-7, exc-5, inx-10, pde-4, eps-8, gid-2,
mlk-1, prmn-1, kin-29, exc-7, trak-1, tpa-1, sulp-8, M04C3.1, F32B5.6, rskn-2, hlh-30, C14A4.12, unc-43, fut-8, F42G2.2, Y47G6A.5, ptp-1, ncr-1, hda-4, rig-6, cpz-2, rege-1, srr-4, nhr-14, dct-6,
dep-1, nhr-5, mrp-1, unc-53, nep-2, F47G3.1, smp-2, F55H12.3, jun-1, deb-1, nhr-8, zfh-2, acl-12, ZC190.4, ctl-2, twk-8, frm-7, hif-1, C07E3.3, nhr-3, math-26, unc-9, F40B5.2, tag-343, gly-6,
mef-2, ceh-18, prk-1, mfsc-1, egl-19, K05F1.6, F54D1.6, sesn-1, unc-83, gpa-17, mab-31, pde-6, gpcp-1, unc-13, gcp-2.1, unc-14, klp-4, R11F4.1, klf-1, kin-2, spv-1, F13D11.4, ZK1290.13, npr-28, sma-5
